Set: PMC3102668-pone.0019774.s021.xls-LR7 Vs LR6-up Regulation-Human Gene
Species: Homo sapiens
Database: Enrichr library Rummagene signatures
Study: PMC3102668
Set type: gene sets mined from supplementary tables of open-access papers
Resource: https://rummagene.com/

Labelled up (42):
ADSS1, AKR1B1, ALDH6A1, AMPD1, ATF4, C1QA, CA3, CALM1, CAMK2G, CAT, CAV1, CCNG1, CKM, CTSB, CXCL10, ELOC, ENO3, EP300, EPHX1, FCGR3A, FCGR3B, FOS, GLO1, GPI, HLA-DRA,
IRF7, IRF9, KEAP1, OXCT1, PDE4A, PFKM, PGAM2, PGK1, PKM, POLR1D, PPP3CC, RAMP1, RYR1, SUCLG1, TLN2, TPM2, WWP1
